PURPL (p53 upregulated regulator of p53 levels)
Homo sapiens, LncTarD

Targets reported both ways (1):
- TP53 (tumor protein p53): Colorectal cancer, cell growth(+);tumorigenesis(+); Liver cancer, transcriptional regulation, cell proliferation(+); PMID 28877474, 31059022
